# HIST2H2AA4

Organism: Homo sapiens
Source: Harmonizome dataset Pathway Commons Protein-Protein Interactions
Set type: interacting protein
Association: protein-protein associations from low-throughput or high-throughput protein-protein interaction data
Measurement: association by data aggregation

histone cluster 2, H2aa4. Histones are basic nuclear proteins that are responsible for the nucleosome structure of the chromosomal fiber in eukaryotes. Two molecules of each of the four core histones (H2A, H2B, H3, and H4) form an octamer, around which approximately 146 bp of DNA is wrapped in repeating units, called nucleosomes. The linker histone, H1, interacts with linker DNA between nucleosomes and functions in the compaction of chromatin into higher order structures. This gene is intronless and encodes a member of the histone H2A family. Transcripts from this gene lack polyA tails but instead contain a palindromic termination element. This gene is found in a histone cluster on chromosome 1. This gene is one of four histone genes in the cluster that are duplicated; this record represents the telomeric copy. [provided by RefSeq, Jul 2008] (NCBI Entrez Gene Database, 723790)

Genes (678):
ABCE1, ABLIM1, ABLIM3, ACACA, ACLY, ACSL5, ACTA1, ACTA2, ACTB, ACTC1, ACTG1, ACTG2, ACTL6A, ACTN1, ACTN4, ACTR1B, ACTR2, ACTR3, ADAR, AFG3L2, AIFM1, ALDH8A1, ALYREF, ANXA1, ANXA2,
ANXA6, AP1G2, AP2A1, AP2B1, AP2M1, AP2S1, AP3B1, APP, ARID4A, ARID4B, ARPC1A, ARPC2, ARPC3, ARPC4, ARPC5, ASCC3, ASH2L, ATAD3A, ATP2A2, ATP5F1A, ATP5PO, ATXN2L, AURKB, BAP1, BAZ1B,
BAZ2A, BCL9, BCL9L, BCLAF1, BLOC1S1, BMI1, BORCS5, BORCS7, BRD8, BRMS1, CALML5, CAMK2D, CAMK2G, CAPZB, CBLB, CBR1, CBX3, CCM2L, CCNB1, CCND1, CCT3, CCT5, CD59, CDK1, CDK2,
CDK4, CFL1, CFL2, CHD1L, CHD3, CHD4, CKAP5, CKB, CLNS1A, CLTC, CNP, COBLL1, COPE, COPG2, COPRS, COQ8A, CORO1B, CORO1C, COX6C, CPSF1, CTCF, CTNNB1, CTSG, CTTN, CUL3,
CYFIP1, CYFIP2, DAPK3, DBN1, DDB1, DDX17, DDX19A, DDX19B, DDX21, DDX39B, DDX3X, DDX3Y, DDX5, DDX6, DEFA1, DEFA3, DEFA4, DHX15, DHX16, DHX30, DHX40, DHX9, DIAPH1, DIS3, DLD,
DLST, DMAP1, DMBT1, DNAJA1, DNAJA2, DNAJC2, DNMT1, DNMT3B, DPM3, DST, DUT, DYNC2H1, DYNLL1, EDC4, EED, EEF1A1, EEF1A1P5, EEF1A2, EEF1G, EEF2, EFTUD2, EGFR, EHMT1, EHMT2, EIF2B4,
EIF3L, EIF4A1, EIF4A3, ELANE, ELAVL1, ELOB, ENO1, ENY2, EP300, EP400, EPC1, EPPK1, ERH, EZH2, FAF1, FARSA, FAU, FBXW11, FLII, FLNA, FLNB, FSCN1, FUS, G3BP1, GAPDH,
GART, GATAD2A, GATAD2B, GMFB, GNL2, GPS2, GRB2, GRPEL1, GRWD1, GSN, GSTM1, GSTM3, GSTP1, GTF2I, H1-1, H1-10, H1-6, H2AC12, H2AC13, H2AC14, H2AC20, H2AC25, H2AC4, H2AC6, H2AC7,
H2AJ, H2AX, H2AZ1, H2BC1, H2BC11, H2BC12, H2BC12L, H2BC13, H2BC14, H2BC15, H2BC17, H2BC18, H2BC21, H2BC26, H2BC3, H2BC5, H2BC7, H2BC9, H3-3A, H3-4, H3C15, H3C2, H4C6, HACD3, HADHB,
HAT1, HDAC1, HDAC10, HDAC2, HDAC3, HDAC8, HELLS, HK1, HMG20B, HNF4A, HNRNPA0, HNRNPA1, HNRNPA1L2, HNRNPA2B1, HNRNPA3, HNRNPAB, HNRNPC, HNRNPD, HNRNPDL, HNRNPF, HNRNPH1, HNRNPH2, HNRNPH3, HNRNPK, HNRNPL,
HNRNPR, HNRNPU, HNRNPUL1, HSD17B10, HSP90AB1, HSPA1L, HSPA2, HSPA5, HSPA6, HSPA7, HSPA8, HSPB1, HSPD1, HTRA1, IFRD2, IGF2BP1, IGF2BP2, IGF2BP3, IGHA1, IGHG1, IGHG2, IGKC, IGLC1, IGLC2, IGLC6,
IL33, ILF2, ILF3, IMPDH2, ING3, IPO5, IPO7, IQGAP1, IQGAP3, IRS4, ITPR3, KAT5, KDM1A, KDM6B, KHSRP, KIF2A, KMT2D, KMT5A, KPNA1, KPNA3, KPNA4, KPNB1, KRI1, KRT17, KRT18,
KRT7, KRT8, LAS1L, LBR, LDHA, LDHAL6A, LDHB, LEF1, LGALS3BP, LIMA1, LMNA, LMO7, LRRC47, LRRFIP2, LRRK2, LTF, LUC7L2, LUZP1, LYZ, MAGED2, MAPK11, MAPK14, MAPKAPK3, MATR3, MBD3,
MCCC1, MCCC2, MCM3, MEAF6, MEN1, MIB2, MMS19, MOGS, MORF4L1, MORF4L2, MOV10, MPO, MPRIP, MRGBP, MRPL12, MRPL45, MSH2, MSH5, MSL2, MTA1, MTA2, MTA3, MTHFD2, MYBBP1A, MYH10,
MYH14, MYH9, MYL1, MYL12A, MYL6, MYO18A, MYO1A, MYO1B, MYO1C, MYO1D, MYO3B, MYO6, NAP1L1, NAP1L4, NAT1, NCAPD3, NCAPG2, NCAPH2, NCLN, NCOR1, NCOR2, NDUFB4, NEFH, NEXN, NHS,
NISCH, NKRF, NOC2L, NOL6, NOMO2, NONO, NPM1, NTPCR, NUCLEOLIN, NUFIP2, NUP107, NUP133, NUP160, NUP188, NUP214, NUP62, PABPC1, PABPC4, PABPN1, PARP1, PARP2, PAWR, PCBP2, PCCA, PCCB,
PCID2, PCMT1, PCNA, PDCD6, PDLIM7, PFKP, PFN1, PGM3, PHB1, PHB2, PHF21A, PHGDH, PIK3CA, PIK3CB, PIK3R1, PIK3R2, PIK3R3, PIP, PKM, PLEC, PLS3, POLD1, POTEE, POTEF, PPIA,
PPP1CB, PPP1R12A, PPP1R9B, PPP3CA, PPP6R3, PRDM9, PRDX1, PRKDC, PRKRA, PRMT1, PRMT5, PRMT6, PRPF6, PRTN3, PSMC6, PSMD2, PSMD5, PSMD6, PTBP1, PTCD3, PTGS2, PTPN11, PYCR1, PYGB, PYGO1,
PYGO2, RACGAP1, RACK1, RAI14, RALY, RB1, RBBP4, RBBP5, RBBP7, RBM39, RBMX, RCC1, RCC2, RCOR1, REST, RILPL1, RNF168, RNF2, RNF20, RO60, RPA3, RPAP2, RPL10, RPL10A, RPL11,
RPL12, RPL13, RPL13A, RPL13AP3, RPL14, RPL15, RPL17, RPL18, RPL18A, RPL19, RPL21, RPL22, RPL23, RPL23A, RPL24, RPL26, RPL26L1, RPL27, RPL27A, RPL28, RPL3, RPL30, RPL31, RPL32, RPL34,
RPL35, RPL35A, RPL36, RPL36A, RPL36AL, RPL37A, RPL38, RPL4, RPL5, RPL6, RPL7, RPL7A, RPL8, RPLP0, RPLP1, RPLP2, RPS10, RPS11, RPS12, RPS13, RPS14, RPS15A, RPS16, RPS18, RPS19,
RPS2, RPS20, RPS21, RPS23, RPS24, RPS25, RPS26, RPS27, RPS28, RPS3, RPS3A, RPS4X, RPS4Y1, RPS5, RPS6, RPS7, RPS8, RPS9, RPSA, RRP8, RTRAF, RUVBL1, RUVBL2, S100A6, SAFB2,
SAMHD1, SAP130, SAP18, SAP30, SAP30BP, SAP30L, SCIN, SENP3, SERBP1, SERPINH1, SET, SF3B2, SF3B3, SFXN1, SHC1, SHMT2, SIN3A, SIN3B, SIRT1, SLC25A1, SLC25A11, SLC25A22, SLC25A3, SLC25A31, SLC25A4,
SLC25A5, SLC25A6, SLFN5, SMAP1, SMARCA5, SMU1, SNRPD2, SNRPD3, SOS1, SPECC1, SPECC1L, SPIRE1, SPTAN1, SPTBN1, SPTBN2, SPTLC1, SRP14, SRP9, SRRM1, SRSF10, SRSF4, SRSF5, SRSF6, SSBP1, SSR4,
STAT1, STAT2, STAU1, SUDS3, SUMO2, SUV39H1, SUZ12, SVIL, SYNCRIP, SYNPO, TAOK2, TBL1X, TBL1XR1, TCF7, TCF7L1, TCF7L2, THOC1, THRAP3, TMA16, TMOD3, TOP2A, TOR1AIP1, TP53, TPM1, TPM2,
TRAP1, TRRAP, TUBA1A, TUBA1B, TUBA1C, TUBA4A, TUBB, TUBB3, TUBB4B, TUBG1, TUFM, UACA, UBB, UBC, UBE2H, UBE3C, UBTF, UGDH, UIMC1, UNG, UPF1, USP10, USP16, UTP18, VAV2,
VAV3, VPS4A, VPS72, WASF1, WASF2, WDR1, WDR36, WDR5, WDR6, WDR77, WNK1, WNK2, WNK3, WWOX, XRCC5, XRCC6, XRN2, YBX1, YBX3, YEATS4, YME1L1, YTHDF1, YWHAB, YWHAE, YWHAG,
YWHAQ, YWHAZ, ZNF346

Link: http://www.ncbi.nlm.nih.gov/gene/723790
